# GO0004035 alkaline phosphatase activity

Organism: Mus musculus
Source: miEAA, miRWalk GO mature

microRNAs (1):
mmu-miR-122-5p
